Organism: Homo sapiens
Source: Gene Ontology annotations
Aspect: cellular component
Evidence codes: IBA biological aspect of ancestor; IDA direct assay; IEA electronic annotation; IMP mutant phenotype; IPI physical interaction

Genes annotated directly (11):
- MCM2 (minichromosome maintenance complex component 2): part of, IDA PMID:17296731; IPI PMID:22540012; IEA; IBA
- MCM3 (minichromosome maintenance complex component 3): part of, IDA PMID:17296731; IPI PMID:22540012; IEA; IBA
- MCM4 (minichromosome maintenance complex component 4): part of, IDA PMID:17296731; IPI PMID:22540012; IDA PMID:25661590; IEA; 1 more
- MCM5 (minichromosome maintenance complex component 5): part of, IDA PMID:17296731; IPI PMID:22540012; IEA; IBA
- MCM6 (minichromosome maintenance complex component 6): part of, IDA PMID:17296731; IPI PMID:22540012; IDA PMID:25661590; IEA; 1 more
- MCM7 (minichromosome maintenance complex component 7): part of, IMP PMID:15538388; IDA PMID:17296731; IPI PMID:22540012; IDA PMID:25661590; 2 more
- MCM8 (minichromosome maintenance 8 homologous recombination repair factor): part of, IBA
- MCM9 (minichromosome maintenance 9 homologous recombination repair factor): part of, IBA
- MCMBP (minichromosome maintenance complex binding protein): colocalizes with, IDA PMID:17296731
- MMS22L (MMS22 like, DNA repair protein): colocalizes with, IDA PMID:21055985
- TONSL (tonsoku like, DNA repair protein): colocalizes with, IDA PMID:21055983; IDA PMID:21055984

GO term: MCM complex
A hexameric protein complex required for the initiation and regulation of DNA replication.
Identifier: GO:0042555
Synonyms: mini-chromosome maintenance complex
Parent terms: is a protein-containing complex
Child terms with annotated genes: MCM8-MCM9 complex (2)
